NRK (Homo sapiens): relations recorded in MSigDB transcription factor motif sets

NRK has its expression controlled by E2F1; E2F4; E4F1; EGR1; EGR2; EGR3; ETS2; FOXJ1; FOXN1; FOXO4; HAND1; HNF1A; LEF1; LMO2; MYOD1; NF1; PAX3; PAX4; POU2F1; RB1; REPIN1; TCF3; TFDP1; TFDP2; ZEB1.